Organism: Homo sapiens
Source: Harmonizome dataset DISEASES Text-mining Gene-Disease Association Evidence Scores
Set type: disease
Association: gene-disease associations from automated text-mining of biomedical literature
Measurement: association by text-mining

Genes (444):
TG, TSHR, TPO, AIRE, PRSS3, CTLA4, SLC5A8, TRH, HLA-DRB1, PTPN22, CD4, NUDT10, HLA-C, GAD2, SERPINA7, CD40, HLA-A, ICAM1, PTPN12, INS, PTPRD, FCRL3, SLC5A5, CXCL10, FASLG,
HLA-DQA1, CD79A, CALCA, IL2RA, FLNB, FOXP3, CASQ1, PTPN3, IL2, PTPN11, GPR174, POMC, PTH, MPO, RET, IL1B, HLA-DPB1, CASQ2, PICALM, LHCGR, IFNA1, SCGB3A2, IL1A, SLC26A4, CD5,
NLRP5, TNF, IGF1, ALPG, ALPP, ALPL, CBLIF, LGALS3, DDC, CD19, IL6, HLA-DRB4, IGF1R, EGLN2, IL4, SST, PRL, HLA-DQA2, CXCL9, H2AC20, H2AC19, H2AC18, SELENOS, HLA-DRB3, SERINC5,
CARD9, VDR, CXCL11, DIO2, THRB, CXCR3, IFIH1, BGLAP, PRTN3, SHBG, B3GNT1, LHPP, CASR, ALB, LTA, TPH1, GAD1, JSRP1, CYP21A2, SELL, SERPINA6, LAD1, VCAM1, MICA, SDF4,
H2BC6, H2BC8, H2BC10, HLA-B, HLA-DQB3, CD226, IL18, NDUFA5, OR6F1, LNP1, CD40LG, ZFAT, HLA-DRB5, GPX4, CYP1A2, B3GAT1, WDR11, IL12B, KRT19, KCNRG, MALT1, TRAC, PTPRC, IL10, TSGA10,
GAST, CD80, GPX1, SLC30A10, SUMO4, CYP27B1, GNL1, GPX5, KCNE3, PFKL, C4A, TBX1, DIO1, SMUG1, INE1, TRIM45, SELE, TGFB1, GMFB, HLA-DQB1, GPHRB, GPHRA, HSPG2, TSHB, BACH2,
NCAM1, ATP1B4, CD86, CD276, LMOD2, GHRL, TNFSF10, PDCL3, SEM1, PTCH1, LPO, HSPA1L, IL21, HECA, ENO1, PDCD1, NFKB1, RNASET2, PAX8, CD69, RSBN1, LMOD1, RTRAF, OAT, TEKT1,
NKX2-1, ZNF157, IL22, ADAD1, DYNLT1, BIRC3, PRORP, HBA2, DUOXA2, PHTF1, STAT1, CAPSL, AMY2B, ITGAM, CRP, HAS2, SOD2, TNFSF13B, SNX2, CCL2, DNAH8, CLEC16A, IL17A, IFNB1, IGKV1D-42,
SLC36A2, IL1RN, PPARG, FCRLA, FOXE1, TTR, PSMA6, FCGR2C, ITGA4, TGM2, COL13A1, TDRD6, CD83, LRP2, LTF, ARID5B, CHRNA1, SOX13, PTPN21, PTPN4, CD34, CD8A, ITGAL, SLC30A8, TAB2,
NELFCD, HLA-DMA, TNFRSF1A, CERS5, LILRP1, LTBR, MXD3, PLD4, CSF2, DUOXA1, SPPL2A, BMP8A, ABCF1, IL16, NBPF10, ITM2A, GC, REXO1L1P, CITED1, HLA-DPB2, SORBS1, IGFBP3, CD3G, FOS, FCRL5,
CD58, ADRB2, SCN4A, FKBP1B, CCL13, SPART, CHRNA9, ICA1, IRF1, DERL3, TNFRSF18, CDK16, STAT3, C1QTNF6, BANK1, CA1, ICAM2, F8, CHST7, UXT, LHX3, GCG, PARN, BTNL2, MINK1,
IL12A, PRF1, TFRC, EARS2, LHFPL6, CD59, ANKRD55, MET, UEVLD, CAT, POU1F1, MB, IFNA2, USP11, NGDN, F3, SEL1L, BCL2, GHRH, ENO3, ATP1B2, IYD, LEP, FTH1, FTL,
CRH, RAB3D, DCT, KMT5B, EFL1, UBASH3A, GOT2, INSL5, CD68, H3-7, GNRH1, ITIH1, NAT9, LRRN1, H3-3A, H3-3B, HSPB7, B2M, C3, USP8, EBF3, GPANK1, LYZ, CLTA, STAT5B,
SMARCD3, LAIR2, PDE2A, ITIH2, MUC15, TLE5, DEAF1, RELB, MYL9, CFAP410, TBCA, ACSS2, HDC, CYP2A6, SYK, CSAD, TRIM24, RAET1E, CREBBP, ELF3, MYH9, RIPK4, ESD, ISG20, IL12RB1,
KRT17, HLX, B3GAT2, SMOC2, ENAM, UACA, DAXX, CDK9, CFB, ICAM3, KALRN, TLR6, CST1, TH, FMR1, CARD11, HSD3B1, IRF8, CYS1, TXNDC9, VNN2, IFNL1, ACSBG1, PTPN13, DUOX1,
BCAS3, TNFRSF4, GPX3, SP100, CHST2, GLMN, DUOX2, ETS2, PNP, IL13, ARAP1, PSIP1, HLA-E, CXCR5, NCR3, VILL, CYP2D7, TRHDE, TNFRSF6B, STAT4, TADA3, CYP2D6, SLC6A7, PLA2G1B, ABCB6,
C1R, CEP43, ST6GAL1, ITPR3, GPR39, COG6, NCOA4, PSG5, ADAT2, IFT80, TARP, LXN, NLRP1, SRL, NUCB2, LYPD1, UBA52, BCL10, MADCAM1, STT3A, FCN1, CASS4, BPI, TXNRD2, C9,
SSX2IP, NAA50, PAAF1, GNAI3, GPX7, PNLIP, ESR2, FLNA, CD5L, SRSF5, ZCCHC7, EBF1, PTPN2, ATRX, ITIH3, STN1, CXCL13, PRSS50, SSTR2

Gene set: autoimmune disease of endocrine system
A hypersensitivity reaction type II disease that is the abnormal functioning of the immune system resulting in production of antibodies or T cells against cells and/or tissues in the endocrine system. (Human Disease Ontology, DOID_0060005)
